# GOBP_MAINTENANCE_OF_POSTSYNAPTIC_DENSITY_STRUCTURE

Organism: Mus musculus
Source: MSigDB 2026.2.Mm, GO biological process

maintenance of postsynaptic density structure

Members (19):
- Dgkz (diacylglycerol kinase zeta)
- Shank3 (SH3 and multiple ankyrin repeat domains 3)
- Dlg4 (discs large MAGUK scaffold protein 4)
- Arf6 (ARF GTPase 6)
- Dlg2 (discs large MAGUK scaffold protein 2)
- Prickle2 (prickle planar cell polarity protein 2)
- Dlg3 (discs large MAGUK scaffold protein 3)
- Mpp2 (membrane protein, palmitoylated 2 (MAGUK p55 subfamily member 2))
- Ppfia2 (protein tyrosine phosphatase, receptor type, f polypeptide (PTPRF), interacting protein (liprin), alpha 2)
- Dlgap1 (DLG associated protein 1)
- Psd (pleckstrin and Sec7 domain containing)
- Csmd2 (CUB and Sushi multiple domains 2)
- Shank2 (SH3 and multiple ankyrin repeat domains 2)
- Magi2 (membrane associated guanylate kinase, WW and PDZ domain containing 2)
- Dlg1 (discs large MAGUK scaffold protein 1)
- Prickle1 (prickle planar cell polarity protein 1)
- Shank1 (SH3 and multiple ankyrin repeat domains 1)
- Ctnnd2 (catenin delta 2)
- Tanc2 (tetratricopeptide repeat, ankyrin repeat and coiled-coil containing 2)

Exact source: GO:0099562
